LDB1
Homo sapiens, miEAA, TransmiR Transcription factors precursor

microRNAs (102):
- hsa-mir-425
- hsa-mir-6132
- hsa-mir-4276
- hsa-mir-30b
- hsa-mir-4794
- hsa-mir-4676
- hsa-mir-4489
- hsa-mir-5684
- hsa-mir-4439
- hsa-mir-7976
- hsa-mir-548t
- hsa-mir-188
- hsa-mir-6853
- hsa-mir-33b
- hsa-mir-532
- hsa-mir-4781
- hsa-mir-548ac
- hsa-mir-3064
- hsa-mir-1287
- hsa-mir-4280
- hsa-mir-548at
- hsa-mir-4690
- hsa-mir-3117
- hsa-mir-4435-1
- hsa-mir-5584
- hsa-mir-4289
- hsa-mir-7854
- hsa-mir-500b
- hsa-mir-4706
- hsa-mir-501
- hsa-mir-4437
- hsa-mir-486-1
- hsa-mir-760
- hsa-mir-4766
- hsa-mir-502
- hsa-mir-6741
- hsa-mir-7852
- hsa-mir-6771
- hsa-mir-144
- hsa-mir-103a-2
- hsa-mir-1205
- hsa-mir-4659b
- hsa-mir-4765
- hsa-mir-3128
- hsa-mir-6777
- hsa-mir-6513
- hsa-mir-660
- hsa-mir-3680-1
- hsa-mir-500a
- hsa-mir-581
- hsa-mir-584
- hsa-mir-4485
- hsa-mir-1200
- hsa-mir-4732
- hsa-mir-4435-2
- hsa-mir-6825
- hsa-mir-5698
- hsa-mir-320b-2
- hsa-mir-548aa-2
- hsa-mir-648
- hsa-mir-6861
- hsa-mir-4773-2
- hsa-mir-624
- hsa-mir-4503
- hsa-mir-10399
- hsa-mir-451a
- hsa-mir-1238
- hsa-mir-6504
- hsa-mir-12136
- hsa-mir-3200
- hsa-mir-3163
- hsa-mir-361
- hsa-mir-4729
- hsa-mir-6734
- hsa-mir-6125
- hsa-mir-6784
- hsa-mir-4728
- hsa-mir-199a-1
- hsa-mir-5047
- hsa-mir-4484
- hsa-mir-191
- hsa-mir-4252
- hsa-mir-4278
- hsa-mir-3610
- hsa-mir-11401
- hsa-mir-632
- hsa-mir-3674
- hsa-mir-3662
- hsa-mir-6774
- hsa-mir-1976
- hsa-mir-3202-2
- hsa-mir-7855
- hsa-mir-607
- hsa-mir-6859-3
- hsa-mir-1207
- hsa-mir-1302-5
- hsa-mir-3680-2
- hsa-mir-4700
- hsa-mir-362
- hsa-mir-4678
- hsa-mir-4504
- hsa-mir-548am
